Organism: Homo sapiens
Source: DSigDB
Evidence: PubChem bioassay activity

Targets (3):
- ESR1 (estrogen receptor 1): Potency 61.1306 uM
- AR (androgen receptor): Potency 11.8832 uM; Ratio Potency (uM) 18.9959 uM
- ALDH1A1 (aldehyde dehydrogenase 1 family member A1): Potency 2.5119 uM; Potency 12.5893 uM

Compound: cinnamaldehyde
